# mmu-miR-363-5p

Organism: Mus musculus
Source: DIANA-TarBase v9

Targets supported by HITS-CLIP (2):
- Cdc6 (cell division cycle 6)
- Rhbdf2 (rhomboid 5 homolog 2)
